# mitotic cleavage furrow ingression

Organism: Macaca mulatta
Source: Gene Ontology annotations
Aspect: biological process
Evidence codes: IEA electronic annotation

Advancement of the mitotic cleavage furrow from the outside of the cell inward towards the center of the cell. The cleavage furrow acts as a 'purse string' which draws tight to separate daughter cells during mitotic cytokinesis and partition the cytoplasm between the two daughter cells. The furrow ingresses until a cytoplasmic bridge is formed.

Genes annotated directly (1):
- ARF1 (ADP ribosylation factor 1): involved in, IEA

Identifier: GO:1990386
Parent terms: is a cleavage furrow ingression; is a mitotic cytokinetic process
